# positive regulation of cellular response to manganese ion

Organism: Caenorhabditis elegans
Source: Gene Ontology annotations
Aspect: biological process
Evidence codes: IGI genetic interaction; IMP mutant phenotype

Any process that activates or increases the frequency, rate or extent of cellular response to manganese ion.

Genes annotated directly (2):
- skn-1 (BZIP domain-containing protein;Protein skinhead-1): involved in, IGI with gst-1 PMID:23721876; IMP PMID:23721876
- gst-1 (Glutathione S-transferase P): involved in, IGI with skn-1 PMID:23721876; IMP PMID:23721876

Identifier: GO:1905804
Synonyms: positive regulation of cellular response to manganese; up regulation of cellular response to manganese; up regulation of cellular response to manganese ion; up-regulation of cellular response to manganese; up-regulation of cellular response to manganese ion; upregulation of cellular response to manganese
Parent terms: is a positive regulation of cellular process; is a positive regulation of response to stimulus; is a regulation of cellular response to manganese ion
Regulates: positively regulates cellular response to manganese ion
